microRNA family: miR-23-3p (seed UCACAUU)
Species: Homo sapiens
Database: TargetScanHuman 8.0
Description: Members: hsa-miR-130a-5p UUCACAUUGUGCUACUGUCUGC; hsa-miR-23a-3p AUCACAUUGCCAGGGAUUUCC; hsa-miR-23b-3p AUCACAUUGCCAGGGAUUACC; hsa-miR-23c AUCACAUUGCCAGUGAUUACCC
Method: default predictions from seed matches in 3' UTRs; a lower score predicts stronger repression

Cumulative weighted context++ score -0.4 or lower (123):
- BLCAP (BLCAP apoptosis inducing factor)
- CCSAP (centriole, cilia and spindle associated protein)
- ARHGAP20 (Rho GTPase activating protein 20)
- NEK6 (NIMA related kinase 6)
- SAFB2 (scaffold attachment factor B2)
- STXBP6 (syntaxin binding protein 6)
- SYS1 (SYS1 golgi trafficking protein)
- MYCT1 (MYC target 1)
- AUH (AU RNA binding methylglutaconyl-CoA hydratase)
- UQCRFS1 (ubiquinol-cytochrome c reductase, Rieske iron-sulfur polypeptide 1)
- THAP12 (THAP domain containing 12)
- TMEM87B (transmembrane protein 87B)
- FBN2 (fibrillin 2)
- APAF1 (apoptotic peptidase activating factor 1)
- CTCF (CCCTC-binding factor)
- SYT4 (synaptotagmin 4)
- FAM234B (family with sequence similarity 234 member B)
- ATP11C (ATPase phospholipid transporting 11C (ATP11C blood group))
- MRC1 (mannose receptor C-type 1)
- TMED5 (transmembrane p24 trafficking protein 5)
- TOX3 (TOX high mobility group box family member 3)
- ARL8B (ARF like GTPase 8B)
- HMGN2 (high mobility group nucleosomal binding domain 2)
- RALYL (RALY RNA binding protein like)
- YOD1 (YOD1 deubiquitinase)
- CCM2 (CCM2 scaffold protein)
- ISCA2 (iron-sulfur cluster assembly 2)
- ZNF225 (zinc finger protein 225)
- CXCL12 (C-X-C motif chemokine ligand 12)
- PKP4 (plakophilin 4)
- CCDC82 (coiled-coil domain containing 82)
- STX12 (syntaxin 12)
- SNX5 (sorting nexin 5)
- STARD3NL (STARD3 N-terminal like)
- IGSF8 (immunoglobulin superfamily member 8)
- C6orf62 (chromosome 6 open reading frame 62)
- PPIF (peptidylprolyl isomerase F)
- BORA (BORA aurora kinase A activator)
- TMEM263 (transmembrane protein 263)
- MYH4 (myosin heavy chain 4)
- SPTSSB (serine palmitoyltransferase small subunit B)
- PKIA (cAMP-dependent protein kinase inhibitor alpha)
- NR6A1 (nuclear receptor subfamily 6 group A member 1)
- TFRC (transferrin receptor)
- PDE4B (phosphodiesterase 4B)
- ZNF420 (zinc finger protein 420)
- GLB1L3 (galactosidase beta 1 like 3)
- CCL7 (C-C motif chemokine ligand 7)
- SLC25A4 (solute carrier family 25 member 4)
- RCHY1 (ring finger and CHY zinc finger domain containing 1)
- C2orf69 (chromosome 2 open reading frame 69)
- GMFB (glia maturation factor beta)
- C3orf52 (chromosome 3 open reading frame 52)
- DHRS11 (dehydrogenase/reductase 11)
- SLC6A14 (solute carrier family 6 member 14)
- VEPH1 (ventricular zone expressed PH domain containing 1)
- GALNT12 (polypeptide N-acetylgalactosaminyltransferase 12)
- USP53 (ubiquitin specific peptidase 53)
- SATB1 (SATB homeobox 1)
- HMGB2 (high mobility group box 2)
- SIX1 (SIX homeobox 1)
- ZNF667 (zinc finger protein 667)
- SH3BGR (SH3 domain binding glutamate rich protein)
- NAP1L5 (nucleosome assembly protein 1 like 5)
- CLDN14 (claudin 14)
- SMIM18 (small integral membrane protein 18)
- SEC23IP (SEC23 interacting protein)
- PROK2 (prokineticin 2)
- CFL2 (cofilin 2)
- HNF4G (hepatocyte nuclear factor 4 gamma)
- BTBD8 (BTB domain containing 8)
- DLGAP1 (DLG associated protein 1)
- TNFAIP6 (TNF alpha induced protein 6)
- CCNG1 (cyclin G1)
- MARCKS (myristoylated alanine rich protein kinase C substrate)
- ZNF287 (zinc finger protein 287)
- PDCL3 (phosducin like 3)
- ACVR1C (activin A receptor type 1C)
- WTAP (WT1 associated protein)
- RGS8 (regulator of G protein signaling 8)
- MYL12B (myosin light chain 12B)
- FRA10AC1 (FRA10A associated CGG repeat 1)
- HEXIM1 (HEXIM P-TEFb complex subunit 1)
- MICU3 (mitochondrial calcium uptake 3)
- NDUFC1 (NADH:ubiquinone oxidoreductase subunit C1)
- WBP2 (WW domain binding protein 2)
- TMEM131L (transmembrane 131 like)
- NCOA2 (nuclear receptor coactivator 2)
- RAB39B (RAB39B, member RAS oncogene family)
- ZNF23 (zinc finger protein 23)
- PDE7A (phosphodiesterase 7A)
- MAP7 (microtubule associated protein 7)
- KMT5A (lysine methyltransferase 5A)
- ZIC4 (Zic family zinc finger 4)
- SNRPC (small nuclear ribonucleoprotein polypeptide C)
- MDFIC (MyoD family inhibitor domain containing)
- TOP1 (DNA topoisomerase I)
- ASF1A (anti-silencing function 1A histone chaperone)
- A1BG (alpha-1-B glycoprotein)
- RP5-1052I5.2
- MMGT1 (membrane magnesium transporter 1)
- FUT4 (fucosyltransferase 4)
- PNRC2 (proline rich nuclear receptor coactivator 2)
- ZNF839 (zinc finger protein 839)
- CCNH (cyclin H)
- VRK3 (VRK serine/threonine kinase 3)
- MYH1 (myosin heavy chain 1)
- CLDN12 (claudin 12)
- NRGN (neurogranin)
- ZNF655 (zinc finger protein 655)
- ASAH2B (N-acylsphingosine amidohydrolase 2B)
- CA2 (carbonic anhydrase 2)
- RCN1 (reticulocalbin 1)
- ZNF267 (zinc finger protein 267)
- B3GNT1
- NACC2 (NACC family member 2)
- SAFB (scaffold attachment factor B)
- NDUFA3 (NADH:ubiquinone oxidoreductase subunit A3)
- MCFD2 (multiple coagulation factor deficiency 2, ER cargo receptor complex subunit)
- ZNF286B (zinc finger protein 286B (pseudogene))
- ZIC5 (Zic family zinc finger 5)
- TPST1 (tyrosylprotein sulfotransferase 1)
- RRAS2 (RAS related 2)

Score from -0.4 to -0.2 (312):
ABCA1, AC026703.1, ACO1, ACSS3, ADAMTS5, ADGRL2, ADNP, ALAS1, ALDH1A2, AMBRA1, ANKHD1, ANKRD50, ANO4, ASXL3, ATP6V1E1, ATRN, ATXN7L3B, AZI2, B3GALT2, BCL2, BET1, BNIP2, BTAF1, C18orf54, C6ORF50,
CALCR, CAPRIN1, CASP7, CCNT2, CDC23, CDC40, CDKN2AIP, CEMIP2, CFDP1, CGGBP1, CHST10, CHST7, CLEC1A, CNN2, CNOT6L, CNR1, COG3, COLQ, CPLANE1, CPSF4, CREBZF, CRLF3, CTNNBIP1, CTXN2, CUL3,
DCUN1D1, DCUN1D5, DEPDC1, DHX15, DLX1, DNAJC6, DOCK3, DOK6, DUSP5, EBF3, EDARADD, EFNA5, EGR3, EIF1, ELF2, ELF4, ELF5, ELOVL3, ELOVL6, ENPP5, ENTPD5, ESRP1, ESRRG, ETNK1, FAXDC2,
FBN1, FBXO32, FGD4, FGF2, FILIP1, FKBP5, FKBP7, FOXP2, FUNDC2, FUT9, FYB1, GAP43, GHITM, GLCE, GNPDA1, GOLPH3L, GPAT3, GPC6, GPR135, GPR22, GREM2, HAS2, HDX, HOXA1, HOXA3,
HOXB4, HOXB5, HOXD10, HS6ST2, HS6ST3, HSP90B1, HSPH1, HTR2A, HTR2C, IDH1, IL12B, IL21R, IL6R, INTS6, IPPK, IRF1, IRF2, JMJD1C, KBTBD8, KCNIP4, KCNK5, KDM6A, KITLG, KLF3, KPNA4,
KPNA5, LAMP1, LASP1, LBR, LINC02872, LIPH, LMAN2, LMNB1, LONRF3, LPAR1, LPP, LRAT, LRIG1, LRIG2, LRP5, LYPLA1, LZTFL1, MAB21L2, MADD, MAF, MAGEB10, MAGOHB, MAML2, MAPRE1, MARCKSL1,
MDFI, MEIS1, MEIS2, MELK, MET, MIA2, MINPP1, MPP2, MSMO1, MTF1, N4BP1, N4BP2L1, NAA38, NAA50, NDFIP2, NDUFA5, NEK7, NEU1, NOL4, NRXN3, NUAK2, NUCKS1, NUS1, OLA1, ORMDL1,
PAK2, PAQR9, PARD6B, PAX9, PCDH17, PCNP, PDIA6, PGRMC2, PJA1, PLCXD3, PLEKHF2, PLEKHH2, PMAIP1, PNMA1, PNMA2, PNRC1, POU4F2, PPM1K, PPP1CB, PPP1R12A, PPP2R5E, PPP4R3B, PRDM10, PRDX3, PRMT6,
PRR13, PRRG1, PRSS35, PTEN, PTGER4, PTP4A2, RAB8B, RAP1A, RAP2B, RBL2, RBM25, REEP1, RETREG3, RNF141, RNF38, ROBO1, RORA, RP11-210M15.2, RP11-407N17.3, RPIA, RUFY2, RXRG, SCN2A, SCRG1, SDHD,
SEC14L1, SEC24A, SEM1, SEMA4B, SEMA6D, SERINC5, SERTAD4, SLC16A6, SLC1A1, SLC25A36, SLC7A6OS, SOCS6, SOWAHC, SPOPL, SPRY2, SPSB4, SREK1IP1, SRPK1, SS18L2, STAT5B, STK32A, STK4, STT3B, STX17, SWT1,
TACR3, TADA1, TBR1, TCF24, TFPI2, TGFA, TGFBR2, TGIF1, TJP1, TMED7, TMEM135, TMEM144, TMEM170A, TMEM229A, TMOD1, TMOD2, TNFAIP3, TNPO1, TNRC6A, TOX, TRAPPC6B, TRIB1, TRIM63, TSPAN12, TXNRD1,
UACA, UBA6, UBE2D1, UBL3, UMAD1, VAPB, VGLL2, VKORC1L1, VPS26A, VPS37D, VSNL1, VTI1B, WBP4, WDR37, WHAMM, WNK1, WNK3, WT1, XIAP, YES1, ZBTB18, ZBTB34, ZBTB37, ZC3H12C, ZC3H13,
ZC4H2, ZCCHC2, ZIC1, ZNF274, ZNF280C, ZNF292, ZNF395, ZNF572, ZNF579, ZNF654, ZNF793, ZNRF2

Score weaker than -0.2, or not scored (906):
NRP2, PKNOX1, NUDT21, PDGFA, KDM4A, DAPK1, ZNF319, IL1RAP, TGFB2, JARID2, TAOK3, THUMPD3, MYO6, PLXNC1, PCDHA9, RIPK4, IPMK, RUNX1, HIC1, REPS2, PHF21B, PLCG2, PXDN, QKI, BACH2,
PCK2, NOVA2, TAOK1, SFXN5, PCLO, SLC38A1, XRCC5, COLEC10, PICALM, CLCN6, MYO9A, KCTD16, SLIT1, KCNK1, NT5DC3, SFT2D1, YIPF6, GCC1, USP31, DIO2, HDAC7, MITF, PITPNC1, TTC7B, YWHAG,
ABRAXAS2, SIK2, ANKRD17, LHFPL2, CEP63, SLFN12L, CFAP36, CEBPA, MCM3AP, RSBN1L, TAB3, AFF3, KLHL5, MIDN, ERBIN, FOXL2, ST8SIA1, JAM3, ICMT, HNRNPU, KMT2D, ARL6IP1, FBXO28, RNF214, FSTL4,
HOOK2, PAK6, TIGIT, MUC19, PALS1, HSPA13, PIP4K2B, SMC1A, AZIN1, TPRG1, SRGAP3, RAB3C, COL4A1, HHIP, MARCHF9, NPEPPS, USP46, CBX5, TRERF1, GPC4, PCDHA7, CKAP4, MED13L, SETD2, CCDC6,
SPOCK1, RAB11FIP2, CBFA2T2, EMSY, BTLA, CPEB2, STOX2, MGAT3, TTC33, PNMA8A, RNF43, SATB2, ZBED3, ZHX1, SUCO, POP1, STRN, GNG10, FBXO33, SCAI, CCDC68, IKZF3, HELZ, MAGI1, GMPS,
ZNRF3, ACTBL2, SH3BP5, DDX5, DNAJC30, TRIM24, PRDM1, NSD2, GPSM1, ZNHIT6, AFF1, ROBO2, SLC25A40, SESN3, RIC1, HNRNPA2B1, FBXL14, KLHDC2, EGLN1, CEP85L, SEPTIN3, PBRM1, FOXB1, ZKSCAN1, ARSB,
FRMD5, TAX1BP1, OSBPL8, SESN2, FTO, MACF1, SYNJ1, MAP3K5, NUDT10, RUNX1T1, VPS35, ZBTB2, RBM47, SSBP2, SLC8A1, FMR1, SEC31B, GHR, SYNGAP1, ADAM10, TMEM268, TET2, GALNT1, TBC1D12, PDXDC1,
SIX4, OXTR, SLC25A16, PDPK1, DCHS2, RAP1B, IPCEF1, RAD51L3-RFFL, CELF1, ISM1, LHX4, ARNT2, RAD9B, MYCBP, PIK3CB, EPN1, UBE2R2, NRK, SOX5, SELENOI, TMCC3, AGO3, EOGT, ANTXR2, MAT2A,
ADRA2B, TRIM44, DNAJB4, PSD3, LPGAT1, ARNT, CCDC71L, EPN2, CRISPLD1, TPM3, MYNN, CADM3, TOPBP1, GPBP1, TMEM200C, NEDD4, UNC13A, PTPN4, IL17RD, SLC4A4, CHST15, GPRC5B, HMGA2, PDCD4, BMP2K,
VMP1, PIK3C2A, EIF4EBP2, RRP15, CADM2, TAL2, DACH1, GRK5, PKP2, ZNF652, PAK3, NEGR1, BLOC1S2, PKDCC, PRPF40A, ZNF697, CSNK2A2, RAI14, OXSR1, PTPN11, ASAP1, EML4, CELF2, ZNF226, EOMES,
TANGO2, ZBTB1, DCUN1D3, CDC6, SRPK2, SLF1, CCDC171, ARHGEF5, COL4A4, RYBP, BMPR2, BCL9L, BLTP1, CCN4, JCAD, NCOA6, ELOA, GNG2, PHYHIPL, CRK, NCOA1, NCKAP1, NLK, UTP4, CASK,
WDR31, CPD, GAB1, FZD5, ACVR2B, MARCHF6, CEP350, CMIP, IGSF10, ATXN7, PGR, PRRC2B, TNKS2, UBE2K, CBLB, HAUS6, ARID3B, SMARCC1, GLYR1, EXOC8, COX16, TNRC6B, CEP128, EPG5, ZBTB11,
ADCYAP1, LGSN, DDX4, CAMK2N1, GABRB3, LDB2, GRM5, DMXL1, NPR3, KIAA1958, DPP10, RBM12B, BMPR1A, NADK2, DLD, TK2, FAS, ENAH, PCDHA5, WWC2, MKX, B3GNT5, UHMK1, BBX, ARPP19,
ZBTB43, SIX2, LIN28B, PLAG1, ZNF423, INPP5A, MRC2, SGK1, PALD1, PLA2R1, EPAS1, STON2, PPL, MAP3K1, VCAN, PITPNA, FIGN, TARDBP, TMEM120B, AAGAB, BNIP3L, CSNK2A1, TLK1, RSBN1, C8orf58,
HIPK2, PTGR2, GXYLT1, KCNH1, PIK3R3, RAD23B, PDE3B, NKX3-2, RASA2, HM13, CS, CAPN6, STRIP2, PRPS1, RCOR1, G3BP2, TANC2, MEF2C, PTPN14, ZBTB9, TLCD5, SEPHS1, PCDHAC1, TENT4B, CTNND2,
HEPHL1, PALLD, JAZF1, SH3PXD2A, FREM1, PARD6G, CERT1, NDST1, TGFBR3, NXF1, EIF4ENIF1, TRIOBP, DCP2, NKAP, MEFV, STAU2, NACC1, CDS2, SMURF2, SLC39A10, ATP6V1C1, USP30, OTUB1, AP1AR, SHB,
JAG1, VCPIP1, MON2, AUTS2, SPICE1, ZDBF2, EXOC3L4, SLC71A1, CDK17, SEH1L, S100PBP, SNX27, MOGS, EGLN2, CXCL5, MAP3K21, PPP1R16B, NCBP3, RETREG2, ATP11B, KIAA0753, CYB5R1, EIF3A, MEPCE, ISL1,
ABHD18, PTK2B, KLHL15, PURA, LIMK2, ZNF471, SLC1A3, MAP1B, TEAD1, KCNB1, DIRAS2, STIM2, DENND5A, HOXA11, SPHKAP, FOXK1, PPP6C, ERO1B, SP1, RP11-766F14.2, ELAVL4, CPOX, BLTP3B, SS18L1, TBC1D30,
RTF1, FAM222B, CSRNP2, CCND1, SETD1B, RPS6KA3, DNAJC11, ULK2, PCDHA10, XKRX, APPBP2, PTPRG, NUAK1, NUDCD2, FGF14, OTP, RBM18, HIPK3, PHLDA1, GAPVD1, NOL4L, IL11, ZNF329, AMER1, QSER1,
VGLL3, EPC1, MAP3K3, USP5, SLC5A3, GCA, HIVEP2, PPP3CA, BLOC1S5, STAT5A, DYRK2, PPP1R13B, INTU, CACUL1, PPM1A, NAP1L1, OGFRL1, FOXN2, RAB35, MTCL3, PCDHA8, LMOD3, GBP1, MAP3K9, SPIN1,
RNF150, SPCS2, EIF4E3, PWWP2A, THAP2, RIMKLA, PKDREJ, TET3, PRKD3, STRN3, PIGS, ERBB4, MED28, TNRC6C, ATMIN, SNX6, SLC9A7, FAM114A2, GCNT2, CILK1, MFHAS1, SPRING1, BICD2, SLC16A2, SNX22,
MIGA1, ATXN3, CLK3, DTNA, TENM1, TRDMT1, CCZ1, GLYCTK, AP1S1, MPHOSPH9, KCNJ15, C1QL3, AFDN, TENM4, SIM2, LARP4B, DYRK1A, SGIP1, TMEM273, PRP4K, CCAR1, ZSCAN29, BRWD1, HAPLN1, DLG2,
FBXO11, CSE1L, IPO5, EXT1, HARBI1, TXNDC15, IGDCC3, SV2A, COL27A1, PLPBP, DGKE, ATXN1, WASF2, PPM1D, FBXL17, POU6F2, ID4, CREG2, FUCA1, UBN2, PRELID2, ZBTB44, SIRPA, CSNK1G1, ATXN7L3,
ACTN2, BNC2, EEA1, CDK13, GCNT4, SRGAP1, PTGFR, STXBP5, BAZ2B, SLC22A23, SLC30A1, OTUD4, ITGA1, TRPS1, TNFSF13B, ZEB1, PCDHA6, GJA9, SETX, CBLN1, PCDHA4, PBX1, CSNK1G3, TMEM178B, ZFHX3,
TRMT5, CREBBP, MBD5, SMAD3, LRCH2, DNM3, CRTAP, COX15, GRK2, ETV1, UVRAG, EIF3M, STK35, CASD1, GAS2L3, FNIP1, PCDHA11, EXOC5, MSI1, TNIK, KPNB1, PLEKHA3, SH2B3, PDE3A, M6PR,
TADA2A, CSGALNACT2, KSR1, GGNBP2, CCNF, TSHZ3, ZC3H12B, RBM45, TENT5A, SLC6A2, LRRC31, NUFIP2, ENC1, MTSS1, AKAP12, TMEM170B, SMAD5, TMEM38B, SLC36A2, POM121C, NR2C1, CHST11, USP6NL, RNF7, ZFHX4,
NLGN1, NFIA, EPS15, STK38L, RBM27, FRMPD4, HSPA12A, RBPMS2, FAM178B, RELCH, TAB2, PDE8B, ANKRD52, GGCX, YTHDF3, EBF1, NRXN1, GREM1, TMEM33, CTTNBP2NL, XTBD1, TUSC2, WDFY1, WASL, POGZ,
PAPOLG, FAM117B, UBE2D3, SOX6, CEP15, SLC2A4RG, MAP7D1, UBR3, PIGX, RPTOR, TECPR1, JAK1, SEPTIN11, ERO1A, AEBP2, VDR, ARHGAP27, ALDH1L2, FYB2, SNAP29, VCP, KPNA3, TMEM64, PRR14L, DNAJC25-GNG10,
COL11A2, MMS19, GABRB2, EML5, SERINC3, ADRA2A, RFFL, SLC30A9, NFIB, ANXA2, MTMR9, HOXC11, CHST3, WAC, FNBP1L, SLC28A3, LGALS8, FRAT2, DCBLD2, XYLT1, PCDH19, SLFN12, DLGAP2, PRKCE, ZC3H6,
MAP4K4, CLCN3, WDR33, NEDD4L, SHROOM2, CNNM2, FRAT1, ERLIN2, CLK4, RAD17, WEE1, UBE2O, SLC25A53, SLC25A24, NPC2, MSL2, THSD7A, CAMSAP2, MAPRE2, SFT2D3, SOX11, MARK1, ANKFY1, DAB2IP, TRRAP,
ST7L, RTCB, NDRG4, AGO2, LRRC4, PCDHA2, NLGN4X, CADM1, WIPF2, MBTD1, FRK, MYH2, TBC1D15, CPEB4, FBXO10, CHL1, BTBD7, ZMYM2, DMBX1, AMMECR1, DIP2C, NUP50, MAML1, CALCRL, PCF11,
CHD7, SMS, USP24, ETFBKMT, EDNRA, KPNA1, NUDT3, HIF1AN, TRPM3, CEP20, CHUK, DNAJB5, KLF10, KLHL28, CCNL2, POU2F1, VAPA, GSK3B, RP11-644F5.10, SIPA1L1, RAPGEF2, PAG1, JADE1, TPD52, CIPC,
PDK4, TMEM168, PPARGC1A, PCDHA3, PFKFB4, WASF3, SLC7A1, TRABD2B, PHACTR2, TBC1D9, CNOT2, DZIP1, SEPSECS, RPRD2, SFRP4, SLC16A10, NCBP1, COL6A1, SPRY1, CPEB3, LRCH1, PHF19, EGR1, LSAMP, DNAJC15,
DOCK7, SRRM4, MATN1, SDCBP, PURB, GJA1, EPHB2, NISCH, KDM7A, INO80D, MED12L, CIB2, FZD4, SHH, CCL22, ADAM19, BCLAF1, PCDHA12, EYA1, THRB, TTLL7, RAD21, MAPK1IP1L, SALL2, KCNK3,
GRAP2, SBNO1, MEF2A, HEATR5A, HYCC2, FOSB, NDC1, FUBP3, DNMT3A, FNIP2, CYBRD1, GPR75, RUNX2, GTPBP10, CD163, STAT1, PCDHAC2, IL1RAPL1, ZBTB16, ASAH2, NETO1, TENT5C, TXLNG, ELK3, PCDHA1,
ADAM23, RDH10, NFIX, POLR1E, WDFY2, CYB561D1, SLC12A2, ELL2, ZNF469, YIPF4, PRRG4, TSPYL4, ADGRG2, NAA15, FOXO4, ATP6V1B2, CBFA2T3, MORC4, FOXA1, FAM107B, PCDHA13, PYGO1, KIF1C, ABL2, OBI1,
TIA1, SNX30, CHSY3, GABRB1, MTMR10, MED14
